SULINDAC
Homo sapiens, Probes & Drugs

Targets (27):
- ABCB11 (ATP binding cassette subfamily B member 11): biochemical pActivity 4.2; cellular pActivity 4.06
- AKR1B1 (aldo-keto reductase family 1 member B): inhibitor; biochemical pActivity 6.56
- AKR1B10 (aldo-keto reductase family 1 member B10): inhibitor; biochemical pActivity 6.46
- ALDH1A1 (aldehyde dehydrogenase 1 family member A1): biochemical pActivity 4.68
- C5 (complement C5): biochemical pActivity 6.24
- CYP1A2 (cytochrome P450 family 1 subfamily A member 2): biochemical pActivity 5.15
- CYP2C19 (cytochrome P450 family 2 subfamily C member 19): biochemical pActivity 5.8
- CYP2C9 (cytochrome P450 family 2 subfamily C member 9): biochemical pActivity 4.9
- CYP3A4 (cytochrome P450 family 3 subfamily A member 4): biochemical pActivity 4.8
- FFP: biochemical pActivity 4.1
- GLO1 (glyoxalase I): biochemical pActivity 4.11
- GLRA1 (glycine receptor alpha 1): cellular pActivity 6.42
- KDM4E (lysine demethylase 4E): biochemical pActivity 4.68
- LMNA (lamin A/C): biochemical pActivity 8.25
- MAPK1 (mitogen-activated protein kinase 1): biochemical pActivity 7.4
- MAPK3 (mitogen-activated protein kinase 3): inhibitor
- MAPT (microtubule associated protein tau): biochemical pActivity 4.53
- NPSR1 (neuropeptide S receptor 1): biochemical pActivity 4.8
- PMP22 (peripheral myelin protein 22): biochemical pActivity 4.07
- PPARD (peroxisome proliferator activated receptor delta): negative modulator
- PPARG (peroxisome proliferator activated receptor gamma): cellular pActivity 4.64
- PTGDR2 (prostaglandin D2 receptor 2): antagonist
- PTGES (prostaglandin E synthase): biochemical pActivity 4.1
- PTGS1 (prostaglandin-endoperoxide synthase 1): inhibitor; biochemical pActivity 5.92
- PTGS2 (prostaglandin-endoperoxide synthase 2): inhibitor; biochemical pActivity 5.47
- RORC (RAR related orphan receptor C): biochemical pActivity 4.45
- RXRA (retinoid X receptor alpha): antagonist; biochemical pActivity 4.1
